Disease: Progressive flexion contractures
Species: Homo sapiens
Database: DisGeNET, all sources
UMLS: C3279322
Class: Finding

Score 0.1 to 0.3 (6):
GCH1, AIMP1, MED12, PRUNE1, ANTXR2, ESCO2
